amyotrophic lateral sclerosis type 2
Drosophila melanogaster, Alliance of Genome Resources disease annotations

An amyotrophic lateral sclerosis that has material basis in mutation in the alsin gene on chromosome 2.

Identifier: DOID:0060194
Synonyms: ALS2; amyotrophic lateral sclerosis 2; AMYOTROPHIC LATERAL SCLEROSIS TYPE 2, JUVENILE; juvenile amyotrophic lateral sclerosis 2
Parent terms: is a Juvenile Amyotrophic Lateral Sclerosis
Evidence codes: IEA electronic annotation

Associated genes (1):
- Als2 (Amyotrophic lateral sclerosis 2): implicated, CEA (Als2<Δ1>|Als2<Δ73>) PMID:33683284; CEA (Als2<Δ1>) PMID:33683284 | implicated via orthology, IEA based on ALS2 (Hsa), Als2 (Mmu)
